# L-CCG-I

Organism: Homo sapiens
Source: Probes & Drugs

Targets (7):
- GRIN1 (glutamate ionotropic receptor NMDA type subunit 1): biochemical pActivity 8.1
- GRM3 (glutamate metabotropic receptor 3): biochemical pActivity 6.0
- GRM2 (glutamate metabotropic receptor 2): biochemical pActivity 6.84
- GRIA3 (glutamate ionotropic receptor AMPA type subunit 3): biochemical pActivity 6.48
- GRM4 (glutamate metabotropic receptor 4): biochemical pActivity 5.05
- GRM1 (glutamate metabotropic receptor 1): biochemical pActivity 5.55
- GRM5 (glutamate metabotropic receptor 5): biochemical pActivity 5.82
